# Abnormal penis morphology

Organism: Homo sapiens
Source: Human Phenotype Ontology gene annotations
Further genes annotated only to more specific terms: 707

Abnormality of the male external sex organ.

Genes with this phenotype in their diseases (13):
- DVL1 (dishevelled segment polarity protein 1): Autosomal dominant Robinow syndrome (ORPHA:3107, occasional)
- WNT5A (Wnt family member 5A): Autosomal dominant Robinow syndrome (ORPHA:3107, occasional)
- SMAD4 (SMAD family member 4): Myhre syndrome (ORPHA:2588, occasional)
- WNT4 (Wnt family member 4): SERKAL syndrome (ORPHA:139466, frequent)
- FZD2 (frizzled class receptor 2): Autosomal dominant Robinow syndrome (ORPHA:3107, occasional)
- DVL3 (dishevelled segment polarity protein 3): Autosomal dominant Robinow syndrome (ORPHA:3107, occasional)
- PIEZO2 (piezo type mechanosensitive ion channel component 2): Marden-Walker syndrome (ORPHA:2461, occasional)
- PTDSS1 (phosphatidylserine synthase 1): Lenz-Majewski hyperostotic dysplasia (ORPHA:2658, frequent)
- COX7B (cytochrome c oxidase subunit 7B): Microphthalmia with linear skin defects syndrome (ORPHA:2556, occasional)
- PTEN (phosphatase and tensin homolog): Cowden syndrome (ORPHA:201, frequent)
- HCCS (holocytochrome c synthase): Microphthalmia with linear skin defects syndrome (ORPHA:2556, occasional)
- KRAS (KRas proto-oncogene, GTPase): Oculoectodermal syndrome (ORPHA:3339, occasional)
- NDUFB11 (NADH:ubiquinone oxidoreductase subunit B11): Microphthalmia with linear skin defects syndrome (ORPHA:2556, occasional)

Identifier: HP:0000036
Synonyms: Abnormality of the penis
Parent terms: is a Abnormal male external genitalia morphology
Child terms with annotated genes: Long penis (10); Partial development of the penile shaft (1); Hypoplasia of penis (434); Absent penis (1); Webbed penis (1); Wide penis (1); Penile freckling (6); Abnormal male urethral meatus morphology (423); Balanitis (1); Abnormal preputium morphology (38); Abnormal corpus cavernosum morphology (1); Angulation of penis (24)
